acetylesterase activity
Xenopus tropicalis, Gene Ontology annotations

Catalysis of the reaction: an acetic ester + H2O = an alcohol + acetate.

Identifier: GO:0008126
Parent terms: is a short-chain carboxylesterase activity
Child terms with annotated genes: sialate O-acetylesterase activity (1)
Aspect: molecular function
Evidence codes: IBA biological aspect of ancestor; IEA electronic annotation

Genes annotated directly (4):
- abhd1 (abhydrolase domain containing 1): enables, IBA
- abhd2 (abhydrolase domain containing 2): enables, IEA; IBA
- abhd3 (abhydrolase domain containing 3): enables, IBA
- cel (carboxyl ester lipase, gene 1): enables, IEA

Further genes annotated to more specific terms (1):
- siae (sialic acid acetylesterase)
